Organism: Homo sapiens
Source: Harmonizome dataset GO Biological Process Annotations 2023
Set type: biological process
Association: gene-biological process associations from curated gene annotations
Measurement: association by literature curation

Genes (33):
- ASH2L (ASH2 like, histone lysine methyltransferase complex subunit)
- BOD1 (biorientation of chromosomes in cell division 1)
- BOD1L1 (biorientation of chromosomes in cell division 1 like 1)
- CXXC1 (CXXC finger protein 1)
- DOT1L (DOT1 like histone lysine methyltransferase)
- DPY30 (dpy-30 histone methyltransferase complex regulatory subunit)
- EHMT2 (euchromatic histone lysine methyltransferase 2)
- HCFC1 (host cell factor C1)
- HCFC2 (host cell factor C2)
- KDM6A (lysine demethylase 6A)
- KMT2A (lysine methyltransferase 2A)
- KMT2B (lysine methyltransferase 2B)
- KMT2C (lysine methyltransferase 2C)
- KMT2D (lysine methyltransferase 2D)
- MEN1 (menin 1)
- MLLT10 (MLLT10 histone lysine methyltransferase DOT1L cofactor)
- NCOA6 (nuclear receptor coactivator 6)
- PAGR1 (PAXIP1 associated glutamate rich protein 1)
- PAXIP1 (PAX interacting protein 1)
- RBBP5 (RB binding protein 5, histone lysine methyltransferase complex subunit)
- SETD1A (SET domain containing 1A, histone lysine methyltransferase)
- SETD1B (SET domain containing 1B, histone lysine methyltransferase)
- SETDB1 (SET domain bifurcated histone lysine methyltransferase 1)
- SETDB2 (SET domain bifurcated histone lysine methyltransferase 2)
- SKIC8 (SKI8 subunit of superkiller complex)
- SMYD1 (SET and MYND domain containing 1)
- SMYD2 (SET and MYND domain containing 2)
- SMYD3 (SET and MYND domain containing 3)
- SUV39H1 (SUV39H1 histone lysine methyltransferase)
- SUV39H2 (SUV39H2 histone lysine methyltransferase)
- WDR5 (WD repeat domain 5)
- WDR5B (WD repeat domain 5B)
- WDR82 (WD repeat domain 82)

Set: histone lysine methylation
The modification of a histone by addition of a methyl group to a lysine residue. (Gene Ontology, GO_0034968)
Link: http://amigo.geneontology.org/amigo/term/GO_0034968
